# Mouse 297 CA3

Organism: Mus musculus
Source: Enrichr library Allen Brain Atlas 10x scRNA 2021
Set type: marker genes of a cell type
Resource: https://portal.brain-map.org/

Up-regulated or higher (105):
2900026A02Rik, Adcy5, Add3, Ahdc1, Airn, Ak4, Akap13, Ar, Arhgap15, Arhgef25, Arhgef28, Arhgef3, Atp5f1c, Calcrl, Cbfa2t2, Cblb, Ccdc30, Clint1, Clmn, Clvs2, Col6a1, Cotl1, Ctla4, D030068K23Rik, Dalrd3,
Dhx30, Dmxl1, Dnah9, Dnmbp, Dusp5, Dyrk2, Eef1b2, Ehd3, Eif2s3x, Eif3e, Eif4b, Ezh1, Fam220a, Focad, Garem1, Gm44511, Gm45435, Gm48678, Gm8186, Gpd1, Gpr155, Hat1, Hdac1, Htr2c, Htr4,
Ikzf2, Ipo5, Jph1, Kcng2, Kri1, Krt10, Ksr1, Lrrn2, Macroh2a1, Mettl15, Mettl23, Mosmo, Mrpl33, Ndn, Ndufa3, Orai2, Paqr9, Pcnx1, Phf20, Picalm, Pkp2, Plch2, Porcn, Prkab2, Prpf4b,
Prss23, Rab39a, Rasl11b, Rbm4b, Rcbtb1, Rcor3, Rpl36al, Rpl7a, Rpl7a-ps5, Rps15a, Samd14, Sh3bp5, Sipa1l3, Slc35h1, Slitrk4, Snx1, Sorcs2, Stk3, Syce2, Tcp1, Thoc2, Tmem59l, Trank1, Ube2g2, Wdr35,
Wnt7b, Zbtb44, Zcchc8, Zfp207, Zranb1

Down-regulated or lower (22):
- Gria4 (glutamate receptor, ionotropic, AMPA4 (alpha 4))
- Stmn1 (stathmin 1)
- Asap1 (ArfGAP with SH3 domain, ankyrin repeat and PH domain1)
- Hecw2 (HECT, C2 and WW domain containing E3 ubiquitin protein ligase 2)
- Magi1 (membrane associated guanylate kinase, WW and PDZ domain containing 1)
- Pcdh7 (protocadherin 7)
- Farp1 (FERM, ARH/RhoGEF and pleckstrin domain protein 1)
- Slc35f1 (solute carrier family 35, member F1)
- Hdgfl3 (HDGF like 3)
- Ncam1 (neural cell adhesion molecule 1)
- Tmsb10 (thymosin beta 10)
- Cacnb4 (calcium channel, voltage-dependent, beta 4 subunit)
- Etl4 (enhancer trap locus 4)
- Nsg1 (neuron specific gene family member 1)
- Tspan5 (tetraspanin 5)
- Slc2a13 (solute carrier family 2 (facilitated glucose transporter), member 13)
- Gap43 (growth associated protein 43)
- Marcks (myristoylated alanine rich protein kinase C substrate)
- Kcnb2 (potassium voltage gated channel, Shab-related subfamily, member 2)
- Nap1l5 (nucleosome assembly protein 1-like 5)
- Efhd2 (EF hand domain containing 2)
- Hecw1 (HECT, C2 and WW domain containing E3 ubiquitin protein ligase 1)
